Organism: Gallus gallus
Source: Gene Ontology annotations
Aspect: biological process
Evidence codes: IBA biological aspect of ancestor

Genes annotated directly (1):
- MSH3 (mutS homolog 3): involved in, IBA

Further genes annotated to more specific terms (12):
HSPD1, KIAA1841, LIG4, MSH2, NBN, NFKBIZ, NHEJ1, PRKDC, RNF8, SMC4, XRCC4, YY2

GO term: somatic recombination of immunoglobulin gene segments
The process in which immunoglobulin genes are formed through recombination of the germline genetic elements, as known as immunoglobulin gene segments, within a single locus.
Identifier: GO:0016447
Synonyms: somatic recombination of antibody gene segments
Parent terms: is a somatic diversification of immune receptors via germline recombination within a single locus; is a somatic diversification of immunoglobulins
Child terms with annotated genes: somatic recombination of immunoglobulin genes involved in immune response (6); immunoglobulin V(D)J recombination (6)
